fetal process involved in parturition
Sus scrofa, Gene Ontology annotations

A reproductive process occurring in the fetus that results in birth.

Identifier: GO:0060138
Parent terms: is a multicellular organismal reproductive process; part of parturition; part of embryo development ending in birth or egg hatching
Aspect: biological process
Evidence codes: IEA electronic annotation; ISS sequence or structural similarity

Genes annotated directly (1):
- OXTR (oxytocin receptor): involved in, IEA; ISS
